homeostasis of number of cells within a tissue
Homo sapiens, Gene Ontology annotations

Any biological process involved in the maintenance of the steady-state number of cells within a population of cells in a tissue.

Identifier: GO:0048873
Parent terms: is a tissue homeostasis; is a homeostasis of number of cells
Child terms with annotated genes: regulation of cell proliferation involved in tissue homeostasis (1); regulation of apoptosis involved in tissue homeostasis (2)
Aspect: biological process
Evidence codes: IEA electronic annotation; ISS sequence or structural similarity

Genes annotated directly (5):
- F2R (coagulation factor II thrombin receptor): involved in, ISS
- NFKBIZ (NFKB inhibitor zeta): involved in, IEA
- NOS3 (nitric oxide synthase 3): involved in, ISS (occurs in aortic valve; part of aortic valve morphogenesis); IEA
- NOTCH1 (notch receptor 1): involved in, ISS (occurs in aortic valve; part of aortic valve morphogenesis); IEA
- TUBA1A (tubulin alpha 1a): involved in, IEA

Further genes annotated to more specific terms (3):
- SOX9 (SRY-box transcription factor 9)
- PRDX5 (peroxiredoxin 5)
- XIAP (X-linked inhibitor of apoptosis)
